Syncope
Homo sapiens, Rat Genome Database disease ontology annotations

A transient loss of consciousness and postural tone caused by diminished blood flow to the brain (i.e., BRAIN ISCHEMIA). Presyncope refers to the sensation of lightheadedness and loss of strength that precedes a syncopal event or accompanies an incomplete syncope. (From Adams et al., Principles of Neurology, 6th ed, pp367-9)

Identifier: DOID:9000727
Synonyms: Cardiogenic Syncope; Carotid Sinus Syncope; Carotid Sinus Syncopes; Convulsive Syncope; Convulsive Syncopes; Deglutitional Syncope
Parent terms: is a Unconsciousness
Child terms with annotated genes: Vasovagal Syncope (4)
Evidence codes: IAGP association of genotype and phenotype

Genes annotated directly (57):
- ABCB4 (ATP binding cassette subfamily B member 4): IAGP from ClinVar PMID:17726488
- ABCC8 (ATP binding cassette subfamily C member 8): IAGP from ClinVar PMID:10204114
- ABCC9 (ATP binding cassette subfamily C member 9): IAGP from ClinVar PMID:23861362
- ACTL6A (actin like 6A): IAGP from ClinVar PMID:25741868
- ALPL (alkaline phosphatase, biomineralization associated): IAGP from ClinVar PMID:10332035
- ANO5 (anoctamin 5): IAGP from ClinVar PMID:28492532
- ATP7B (ATPase copper transporting beta): IAGP from ClinVar PMID:18373411
- CARS2 (cysteinyl-tRNA synthetase 2, mitochondrial): IAGP from ClinVar PMID:28492532
- CASQ2 (calsequestrin 2): IAGP from ClinVar PMID:23861362
- CDK5RAP2 (CDK5 regulatory subunit associated protein 2): IAGP from ClinVar PMID:27391121
- CEP152 (centrosomal protein 152): IAGP from ClinVar PMID:18414213
- CFTR (CF transmembrane conductance regulator): IAGP from ClinVar PMID:12955726; IAGP from ClinVar PMID:16199547
- CHAT (choline O-acetyltransferase): IAGP from ClinVar PMID:28492532
- COL3A1 (collagen type III alpha 1 chain): IAGP from ClinVar PMID:25741868
- COL4A1 (collagen type IV alpha 1 chain): IAGP from ClinVar PMID:25741868
- COL4A5 (collagen type IV alpha 5 chain): IAGP from ClinVar PMID:25741868
- COL5A1 (collagen type V alpha 1 chain): IAGP from ClinVar PMID:25741868
- COL6A1 (collagen type VI alpha 1 chain): IAGP from ClinVar PMID:15689448
- DNAH11 (dynein axonemal heavy chain 11): IAGP from ClinVar PMID:25741868
- DOCK8 (dedicator of cytokinesis 8): IAGP from ClinVar PMID:28492532
- ELN (elastin): IAGP from ClinVar PMID:28492532
- FA2H (fatty acid 2-hydroxylase): IAGP from ClinVar PMID:25741868
- FANCM (FA complementation group M): IAGP from ClinVar PMID:28492532
- GCK (glucokinase): IAGP from ClinVar PMID:19884385
- IL2RA (interleukin 2 receptor subunit alpha): IAGP from ClinVar PMID:23261300
- KCNQ1 (potassium voltage-gated channel subfamily Q member 1): IAGP from ClinVar PMID:10090529
- KDM5B (lysine demethylase 5B): IAGP from ClinVar PMID:28492532
- LMNA (lamin A/C): IAGP from ClinVar PMID:12768443
- MASP2 (MBL associated serine protease 2): IAGP from ClinVar PMID:25741868
- MEFV (MEFV innate immunity regulator, pyrin): IAGP from ClinVar PMID:10090880
- MPI (mannose phosphate isomerase): IAGP from ClinVar PMID:28492532
- MPO (myeloperoxidase): IAGP from ClinVar PMID:15108282
- MT-CO1 (mitochondrially encoded cytochrome c oxidase I): IAGP from ClinVar PMID:15647368
- MTO1 (mitochondrial tRNA translation optimization 1): IAGP from ClinVar PMID:22608499
- MYBPC3 (myosin binding protein C3): IAGP from ClinVar PMID:17394878
- MYH7 (myosin heavy chain 7): IAGP from ClinVar PMID:15358028
- NF1 (neurofibromin 1): IAGP from ClinVar PMID:10712197
- NLRP3 (NLR family pyrin domain containing 3): IAGP from ClinVar PMID:11687797
- NUS1 (NUS1 dehydrodolichyl diphosphate synthase subunit): IAGP from ClinVar PMID:25741868
- PCCB (propionyl-CoA carboxylase subunit beta): IAGP from ClinVar PMID:28492532
- PCNT (pericentrin): IAGP from ClinVar PMID:28492532
- PGM1 (phosphoglucomutase 1): IAGP from ClinVar PMID:19625727
- POLG (DNA polymerase gamma, catalytic subunit): IAGP from ClinVar PMID:28492532
- PRKAR1A (protein kinase cAMP-dependent type I regulatory subunit alpha): IAGP from ClinVar PMID:11115848
- PRSS12 (serine protease 12): IAGP from ClinVar PMID:25741868
- RIT1 (Ras like without CAAX 1): IAGP from ClinVar PMID:23791108
- RYR2 (ryanodine receptor 2): IAGP from ClinVar; IAGP from ClinVar PMID:11159936
- SACS (sacsin molecular chaperone): IAGP from ClinVar PMID:19779133
- SCN5A (sodium voltage-gated channel alpha subunit 5): IAGP from ClinVar PMID:11535573; IAGP from ClinVar PMID:25741868
- SDHD (succinate dehydrogenase complex subunit D): IAGP from ClinVar PMID:25741868
- SLC2A1 (solute carrier family 2 member 1): IAGP from ClinVar PMID:19630075; IAGP from ClinVar PMID:25741868
- SMARCA4 (SWI/SNF related BAF chromatin remodeling complex subunit ATPase 4): IAGP from ClinVar PMID:25741868
- SOS1 (SOS Ras/Rac guanine nucleotide exchange factor 1): IAGP from ClinVar PMID:17143285
- SPOP (speckle type BTB/POZ protein): IAGP from ClinVar PMID:25741868
- STK11 (serine/threonine kinase 11): IAGP from ClinVar PMID:25741868
- TRPV4 (transient receptor potential cation channel subfamily V member 4): IAGP from ClinVar PMID:15152081
- ZSWIM6 (zinc finger SWIM-type containing 6): IAGP from ClinVar PMID:28492532

Genes annotated directly: IAGP from ClinVar (8):
MEGF10 CHD8 KMT5B SLC6A1 KCNK3 PLXNA1 TNXB DHX29

Further genes annotated to more specific terms (2):
- NPPB (natriuretic peptide B)
- RYR1 (ryanodine receptor 1)
